Transcription factor: RORA (RAR related orphan receptor A)
Species: Homo sapiens
Database: ChEA3, Enrichr query co-occurrence library
Content: the 300 genes that most often appear with the factor in gene lists submitted for enrichment analysis

Co-occurring genes (297):
EGR1 BHLHE40 NCOA3 FOS DLEC1 PDE4D PIK3R1 VEGFA NFIA PXDN MAF TCF7L2 JUN ZBTB20 HOOK2 CDKN1A PDPK1 LRIG1 ETS1 KLF4 AHNAK MEF2C NR3C1 PTP4A3 DUSP12
BACH2 NDRG1 ABCA1 NFIB ATXN1 DDIT4 KLF9 HHAT NR4A2 PLPPR3 CELF2 SGK1 TGFBR3 ARID5B TXNIP AUTS2 ZEB2 NAV2 KCNMA1 FOXP1 DDR2 ATF3 ID2 PDE4B SYNE1
BCL6 THBS1 HOOK1 CADM1 KLF6 SLC2A3 IRS2 TNFAIP3 PLCB1 EPAS1 CCND2 PRDM1 IGFBP5 TNS1 DST FGFR1 BCL2 GADD45B ANK1 ZBTB16 ZFHX3 PFKFB3 TIAM1 KLF12 PRKCA
CREB5 CD44 LPP SATB1 FOSL2 ITPR1 EGFR VLDLR RGS2 EBF1 AURKB FBXO32 PLPP3 NEDD4L EGLN3 RUNX1 FOXO1 CHD6 TIMP3 EPHA4 PRNP DPYSL2 PBX1 IGF1R TSC22D3
CPEB4 PTGS2 SOX5 ADM FYN BTG1 ZFP36L1 CXCR4 HECA SORL1 NIBAN1 MAFB PSD3 CREBRF ABLIM1 TRPS1 DUSP6 RHOB SMIM29 BTG2 LIFR ANK3 PTPRD HIVEP2 JUNB
VCAN TGFBR2 IL6ST FOXO3 MRTFA KLHL24 AKAP12 SYNE2 SMAD3 NFIX NR4A1 MCC GAS7 ANXA1 CITED2 DOCK4 FOSB PTPRM TNIK SOX6 LPAR1 MBNL1 NFIL3 MXI1 NR1D2
NFAT5 AGAP1 SOX9 SMARCA2 DUSP5 ZFP36 PHLDA1 THRB SORBS1 LEF1 PPARGC1A SETBP1 ITM2C SERPINE2 SERPINB8 ARL4C ARRDC3 CTDSP2 PLXDC2 AFF3 IGFBP3 CCN2 TINAGL1 FOXN3 NAMPT
NTRK2 BCL11B ROBO1 FN1 SLC7A11 ANK2 RUNX2 NRP1 SOX4 MYLK CAMK1D NFATC2 KIT KDM7A MYC MME GJA1 SLCO3A1 NCALD CXCL12 ALCAM ESRRG ST3GAL1 PRKCSH EFNA5
PLXNC1 CDK6 TRIB1 NELL2 PIGU CEBPB CACNA2D1 GPC6 CRIM1 GLUL AKT3 ITGA6 DCLK1 CELSR1 HIVEP3 EGR2 MPP2 SMAD7 PMEPA1 FRY XYLT1 ARHGAP26 RUNX1T1 NR3C2 LONP1
FRMD4A GATA3 FANCA VIM SEMA6D CADPS2 CDH13 RBMS3 UTRN GATD3 PRKG1 PRKCE GSN KIAA1217 SELENOP ENPP2 SPRY1 DUSP4 LGALS3 CAMK2D SYTL2 BCL11A PDZD2 IER3 CAMTA1
GADD45A PGAP3 NEDD9 PDE4DIP PCDHB16 HDAC9 PLCB4 TOX SLC8A1 SOCS3 INSIG1 NCAM1 FNDC3B BIRC3 PLXNA2 S1PR1 TRAF3 ZFP36L2 BMPR2 GRB10 TGFB2 FGFR2 PHACTR2 KITLG SEMA5A
MLF2 MTSS1 APP NEBL HIPK2 GABARAPL1 PRKCB MYCBP2 TEAD1 DAPK1 BMAL1 NRXN3 KLF7 MAFF CCNG2 AKAP13 EMP1 CCND1 ERRFI1 NRIP1 VAV3 INPP4B
